Disease: Chilton-Okur-Chung neurodevelopmental syndrome
Species: Homo sapiens
Database: GenCC gene-disease validity submissions
Identifier: MONDO:0859239

Genes (1):
- CDC42BPB (CDC42 binding protein kinase beta): strong (autosomal dominant, Labcorp Genetics (formerly Invitae)) PMID:32031333; limited (autosomal dominant, G2P) PMID:32031333
